Transcription factor: BSX (brain specific homeobox)
Species: Homo sapiens
Database: ChEA3 tissue library, cervix
Content: genes co-expressed with the factor in samples of this tissue

Co-expressed genes (300):
CH507-42P11.1 RP11-1072C15.7 DUXAP2 RP1-232L22__A.1 RPS5P7 OR5B2 RP11-454K7.2 CYCSP41 AC137675.1 BCRP9 CTD-2613O8.1 FABP9 HSPA8P17 KRTAP26-1 LCE4A NDUFS5P6 OR51A9P RP11-432M8.3 RP11-983C2.1 RP3-431C21.1 HCFC2P1 KIR3DL3 LYPLA2P3 RP5-925F19.1 OR4F6
EIF4A3P1 MTCO2P20 OPN1LW RP11-164A6.1 MEPE RP11-355B11.1 LDHAL6DP RP11-136I14.3 FRG2FP CRYGB KRT127P OR51H2P AC008746.9 OR51A6P XXBAC-BPG118E17.10 CTA-369K23.1 GLT6D1 LINC03043 AC114783.1 RP11-358N4.6 RP11-31H15.2 AC255093.2 LRRC52 RP11-402G3.4 RPS20P23
RP11-432M8.11 AC068042.1 OR6C1 RP11-126O22.6 OR2A5 RP11-126O22.9 NDUFA12P1 TMEM114 RPL22P5 UBTFL7 CDK5P1 OR1B1 TARS2P1 OR51G2 NOTCH2P1 RP11-25P11.2 CT47B1 MTND4P29 UMOD ADAM20P2 OR2AT2P OR52N3P TCEA1P3 RP11-232D9.2 CTD-2206G10.2
OR2AM1P CA5AP1 SULT1C3 TRBV10-3 RP11-126O22.2 UNC93B8 FEM1AP3 TRAV18 TRAV1-1 GKN3P AC087499.7 RP11-126O22.3 APCS LCE2C TCP11X1 RPS26P30 RP11-712C7.2 ABHD17AP7 DADB-110M10.7 DAMA-236L13.19 DEFB126 LL22NC03-123E1.5 RP11-222O23.1 RP11-234P3.4 RP11-401F2.2
RP11-434J24.3 RP11-58O3.1 RP6-43L17.2 XXBAC-BPG32J3.19 ZFP64P1 MARK2P13 OR4L1 RP11-321E2.10 RP11-554D14.1 LACRT NDUFS5P2 NDUFB4P4 PSMA8 LL22NC03-30E12.10 KHDC1P1 RP11-554D14.5 STRADBP1 MBD3L4 UTF1 C7orf33 CER1 OR8A3P FIGLA RP1-172B20.6 OR56A7P
RP11-560A7.1 AARS1P1 ABC12-47043100G14.2 ABC9-43961700F1.1 ABCB10P1 ABHD17AP8 AC002127.2 AC004386.3 AC004866.1 AC005042.1 AC005176.3 AC005357.1 AC005626.3 AC006070.12 AC006133.3 AC006133.7 AC006328.1 AC006335.10 AC006335.6 AC006366.3 AC006390.4 AC006445.1 AC006499.9 AC006987.5 AC006989.2
AC007115.3 AC007274.2 AC007274.5 AC007322.1 AC007322.3 AC007322.5 AC007322.7 AC007742.3 AC007967.3 AC007967.4 AC008173.1 AC008622.1 AC008641.1 AC008746.10 AC008984.5 AC009121.1 AC009161.1 AC009237.13 LINC03052 AC009237.4 AC009237.5 AC009237.6 AC009491.1 AC009491.2 AC009494.3
AC009892.2 AC009892.5 AC009892.9 AC009947.2 AC009965.1 AC010086.5 AC010141.1 AC010141.4 AC010141.6 AC010141.8 AC010153.3 AC010518.2 AC010518.3 AC010655.1 AC010731.6 AC011233.2 AC011380.1 AC011998.2 AC012005.2 AC012075.1 AC012363.1 AC013269.5 AC013442.1 AC016694.2 AC016734.1
AC016907.2 AC016991.1 AC017019.1 AC018880.2 AC018892.8 AC018902.1 AC019185.3 AC022210.1 AC023128.2 AC023274.4 AC023274.6 AC024361.1 AC026449.1 AC037482.2 AC053503.2 AC055866.1 AC062016.1 AC063956.1 AC063956.2 AC068135.1 AC068287.1 AC069499.1 AC073130.2 AC078899.4 AC079767.3
AC083939.1 AC084121.14 AC087499.8 AC087651.1 AC087651.2 AC091069.1 AC091304.1 AC092421.1 AC092601.1 AC092628.3 AC097463.2 AC098784.1 AC103563.2 AC103563.6 AC104389.1 AC104389.2 AC104581.1 AC105009.1 AC106883.1 AC114755.2 AC126407.1 AC127391.3 AC133104.2 AC136896.2 AC151960.1
ACTR3BP1 ACTR3BP6 AE000659.41 AE000660.21 AF196972.10 AF228730.13 AF254982.2 AGGF1P5 AGGF1P6 AGKP1 AL049872.1 AL135842.1 AL138751.1 AL158839.1 AL162426.1 AL356135.1 AL645922.1 ALDH7A1P3 ALDH7A1P4 AMELY AP000244.11 AP000350.8 AP000435.3 AP000457.2 AP000567.27
AP001506.1 AP001888.1 APOBEC3AP1 ARAFP1 ARAFP3 ARL2BPP8 ARSDP1 ARSFP1 ATG4AP1 ATP5F1AP8 ATP5F1EP1 ATP5MGP5 ATP6V0E1P4 AZU1P1 BNIP3P18 BNIP3P2 BNIP3P23 BNIP3P31 BNIP3P34 BPY2 BPY2B BPY2C BPY2DP BRK1P2 LINC02914
